# detection of chemical stimulus involved in sensory perception of bitter taste

Organism: Mus musculus
Source: Gene Ontology annotations
Aspect: biological process
Evidence codes: IBA biological aspect of ancestor; IEA electronic annotation; ISA sequence alignment; ISO sequence orthology; NAS non-traceable author statement; TAS traceable author statement

The series of events required for a bitter taste stimulus to be received and converted to a molecular signal.

Genes annotated directly (21):
- Tas2r102 (taste receptor, type 2, member 102): acts upstream of or within, TAS PMID:11854532 | involved in, IBA; ISO
- Tas2r118 (taste receptor, type 2, member 118): acts upstream of or within, TAS PMID:11854532 | involved in, IBA; IEA; ISO
- Tas2r108 (taste receptor, type 2, member 108): acts upstream of or within, ISA PMID:15886333 | involved in, IEA; IBA; ISO
- Tas2r137 (taste receptor, type 2, member 137): involved in, NAS PMID:12734386; IBA; ISO
- Tas2r144 (taste receptor, type 2, member 144): involved in, NAS PMID:12734386; IBA; IEA; ISO
- Tas2r134 (taste receptor, type 2, member 134): involved in, NAS PMID:12734386; IBA
- Tas2r107 (taste receptor, type 2, member 107): acts upstream of or within, TAS PMID:11854532 | involved in, ISO
- Tas2r135 (taste receptor, type 2, member 135): involved in, NAS PMID:12734386
- Tas2r139 (taste receptor, type 2, member 139): involved in, NAS PMID:12734386; IBA; IEA; ISO
- Plcb2 (phospholipase C, beta 2): involved in, ISO; IEA
- Tas2r140 (taste receptor, type 2, member 140): involved in, NAS PMID:12734386; IBA; ISO
- Tas2r110 (taste receptor, type 2, member 110): acts upstream of or within, TAS PMID:11854532 | involved in, IBA; ISO
- Gnat1 (G protein subunit alpha transducin 1): involved in, ISO; IEA
- Gnat2 (G protein subunit alpha transducin 2): involved in, IBA; ISO; IEA
- Tas2r143 (taste receptor, type 2, member 143): involved in, NAS PMID:12734386; IBA
- Tas2r131 (taste receptor, type 2, member 131): involved in, IEA
- Tas2r136 (taste receptor, type 2, member 136): involved in, NAS PMID:12734386; IBA
- Tas2r126 (taste receptor, type 2, member 126): acts upstream of or within, TAS PMID:11854532
- Tas2r123 (taste receptor, type 2, member 123): acts upstream of or within, TAS PMID:11854532 | involved in, IBA; ISO
- Tas2r138 (taste receptor, type 2, member 138): involved in, NAS PMID:12734386; IEA; IBA; ISO
- Tas2r130 (taste receptor, type 2, member 130): acts upstream of or within, TAS PMID:11854532 | involved in, IBA; IEA; ISO

Genes annotated directly: involved in, ISO (6):
Pip, Tas2r106, Tas2r104, Sval2, Tas2r114, Tas2r105

Genes annotated directly: involved in, IEA; ISO (4):
- Azgp1 (alpha-2-glycoprotein 1, zinc)
- Ca6 (carbonic anhydrase 6)
- Lpo (lactoperoxidase)
- Pigr (polymeric immunoglobulin receptor)

Genes annotated directly: involved in, IBA; ISO (13):
Rtp3, Rtp4, Tas2r103, Tas2r109, Tas2r113, Tas2r115, Tas2r116, Tas2r117, Tas2r119, Tas2r121, Tas2r124, Tas2r125, Tas2r129

Genes annotated directly: involved in, IBA (4):
Rtp1, Rtp2, Tas2r120, Tas2r122

Identifier: GO:0001580
Synonyms: bitter taste detection; perception of bitter taste, detection of chemical stimulus; perception of bitter taste, sensory transduction of chemical stimulus; sensory detection of bitter taste; sensory detection of chemical stimulus during perception of bitter taste; sensory transduction of bitter taste
Parent terms: is a detection of chemical stimulus involved in sensory perception of taste; part of sensory perception of bitter taste
